Organism: Mus musculus (genes given as human orthologs)
Source: Harmonizome dataset JASPAR Predicted Mouse Transcription Factor Targets 2025
Set type: transcription factor
Association: target gene-transcription factor associations predicted using known transcription factor binding site motifs
Measurement: association by computational motif search

Genes (2500):
SYCP3, PRAMEF7, SPIN2B, VN1R5, ZNF34, OR8K3, OR5P2, OR4C15, OR5B3, PRL, DEFA6, OR4A16, IFNA7, ALYREF, RBMY1D, SSX4B, CLDN34, EIF1AY, MRGPRX1, OR8G5, TAS2R14, CWC22, SPOP, OR8H3, OR5H15,
SLC22A9, OR2AG2, KLRC1, OR5AC2, OR4B1, MSANTD5, SULT2A1, PRSS2, OR14C36, OR7G2, AADACL4, OR5T2, SLCO1A2, OR10AG1, CSTA, KRTAP4-3, OR4C46, SIRPB1, PCDHB5, OR8D2, OR5M9, OR7E24, MRPL32, FBXW12, NLRP4,
PSMA2, SERPINB3, OR5M11, CHIA, TAS2R13, OR4C12, CYP3A5, OR5W2, POTEA, OR5K4, KRTAP10-11, OR5K2, OR4D10, TAS2R10, KLK1, OR4C11, VN1R4, OR4C16, OR7G1, SPINK9, OR6C70, CCL21, RGS18, TENM4, CYP4F12,
OR14A2, ENTPD4, OR5D3, OR7A17, OR9I1, OR4K15, OR5AN1, ZNF429, RPL29, OR5M1, PCDHA4, SSR2, HSD3B1, OR6C1, ANXA10, OR10Q1, OR2AK2, OR5L1, OR5AL1, DEFB110, OR2T5, ENDOD1, C1QTNF1, CYP4B1, PRSS27,
OR52N2, DEFB116, OR7D4, FPR2, MNDA, PRR23B, SERPINB9, OR51B6, OR8D1, PAM16, CDH19, OR10A3, KRTAP4-5, PZP, GSDMC, LPA, TRIM5, OR10W1, PMEL, OR2AJ1, OR4C45, OR2A14, OR6C76, PCDHA9, CLEC4C,
RAB18, OR11H7, KLRB1, CD200R1, OR5M3, AKAP17A, TUBA3C, RAB4A-AS1, APOBEC2, ZNF780A, PCDHB4, TAAR8, OR4S2, CYLC1, OR5D18, OR5K3, HAVCR1, TMEM45A, SRP54, SERPINB6, OR4X2, CPSF6, RINT1, ZNF845, SLFN12L,
OR4F17, GLO1, GHR, H2AL3, FAXDC2, SERPINA3, DEFB107A, OPN5, OR5T3, BPNT1, ASDURF, OR1B1, KRT28, OR56B2, CLEC2D, LINC02610, PSMD14, GZMB, MAPK14, OR2H1, ABCC9, H4C15, TMEM213, SLC38A1, OR56A3,
CRISP3, PP2D1, OR2AP1, OR11H4, OPALIN, MS4A6A, OR6K2, ZNF775, PHF11, LARP7, OR12D3, GALNT5, DEFB136, AP1B1, PLXNA2, OR52N4, TRIM10, OR10G6, ZC3HC1, OR6C75, S100A9, GLIPR1L2, FAM117B, GP6, OR9G4,
FDCSP, OR2Y1, OR10H2, CLEC10A, BACE1, PCDHB6, ZNF724, TRIM58, OR10G9, OR3A1, ERMAP, SHCBP1, BCL11B, OR4F29, FOXN3, MTFR2, IDI2, REG1B, OR2A1, LIPF, TAS2R42, OR2T7, OR2F2, DNAH7, OR51F1,
ATOH7, OR9K2, CES1, L3MBTL4, CWF19L2, PMCH, DYTN, OR8A1, GJD4, KRTAP13-3, TAS2R46, ADD3, OR5B12, CLEC9A, CAPZA1, DHRS7C, CES2, TCL1B, OR11G2, OR10D3, SPAM1, OR4N5, SNCA, LGI2, ASIC5,
LY6G5C, BBS1, SUSD6, H2AB2, CHGA, PIGU, TREML2, TPST2, NBAS, MLYCD, ITM2C, OR1J4, OR8B3, OR8I2, ASB12, GTPBP1, SP8, JAGN1, CEP128, OR4F15, OR8U3, RNF113A, PDSS1, ZNF239, NBDY,
SCFD1, CPVL, MPG, PSMA7, OR5I1, RNPC3, MMP27, BRI3BP, DDI2, PLA2G4C, RAET1E, KRTAP3-3, UGT1A7, OR13D1, PXT1, GREM2, KRTAP4-12, TRIM26, TSHB, OR13G1, PCDHGA8, SLC6A20, OLR1, SLC60A2, SPCS3,
TRIM43B, POC5, OR56A4, OR10A2, FGL1, ATG4C, ADH7, ANKRD44, PCDHA5, HBQ1, KDM4C, PCDHA8, LY6S, ZCCHC13, UGT2A2, MAP2K5-DT, OR10X1, PCDHB16, PCDHGA7, ADGB, B3GLCT, C5, GGT5, MRPL16, KIFAP3,
OR10AD1, OR8U1, STYX, H2BC4, OR13A1, H2BC13, SLC19A1, HUWE1, NFKBIE, TSLP, MAGEC3, SLC26A8, OR2A4, ADAM20, PI4K2B, OR56B4, TMPPE, GLB1, CTPS2, ATAT1, RNASE3, OR5F1, RHOG, OR6C3, CEP78,
SMIM30, NEB, IMPG1, HOOK2, GLYAT, NT5M, RTL3, CD163, TNK2, MAD1L1, NUDT1, SPINT4, CSMD3, OR6C65, POLN, OR2D2, MGAM2, CLEC16A, ZBBX, MAGEB18, LIPT2, TMEM225, SLC10A2, ALAS2, SERPINI2,
ROS1, OR2K2, STEEP1, GABRG1, SPINK5, SLC48A1, HBS1L, RFXANK, MUC15, YIPF4, PCDHB7, DDIT4L, BRINP3, MLKL, UBL4A, TMEM167A, GAL3ST3, CNTN3, SCG2, MPC1L, TAF1B, AKR1B10, OR5P3, PGAP1, OR52A5,
OR51A7, ENAM, HAO1, MICA, SLC9C2, PKIG, GLTPD2, RASA4B, FANCI, DNPH1, SAMD9L, SLC4A10, SRARP, ACE2, PHOX2B, EIF3F, TEX13D, SULF1, IGIP, MRPL4, MPHOSPH8, ACTR8, OR8J3, PRR32, KIF20B,
LRIG3, SLCO6A1, CUL5, AKR1E2, ADAM21, MAGEB5, TP63, POLR1A, KLB, H3Y2, C1S, TRIM24, KRT20, E2F2, OR2L8, HBE1, LYRM2, SLC25A38, CREBZF, DMTF1, MDFIC2, IL6ST-DT, IQCF1, FDXACB1, EXOC1,
MOGAT1, IL33R, FBXO43, SELENON, RBM19, ARHGAP29, ANKRD37, DDB2, MC2R, PCDHGB2, MRPL13, RTL8C, OR5AR1, TRIM6-TRIM34, SMARCAD1, SLC6A5, GBP6, MYO1E, PTPRB, BBS9, FLG2, ERMARD, AMTN, LIPI, SLC1A7,
HAL, LPIN2, COPS2, G6PC1, ZNF384, SLC22A14, ZNF233, RDH16, OXGR1, AADACL2, H2AC4, TMEM128, METRN, PAPPA, CMTM6, KCTD1, EIF4A3, GRK2, CXCL3, OR5D14, TPST1, KHDC1L, MUSK, GRM5, GSDMA,
DYNC1I2, PHEX, MAGEB16, MPZ, CEP250, POLR3E, OR51V1, RASGRF2, OR1S2, VANGL2, SPOCK3, CEACAM21, CHCHD4, ABCA6, TYMS, CYP2R1, CFHR1, PARD6G, BCL2L15, LRTM3, CCDC3, OR10C1, OR8B12, SFSWAP, SFMBT2,
MAP3K8, ABI2, ITGAX, RASAL3, GTF2H2C, ASTL, ZKSCAN1, OR2V2, LDLR, ASH2L, ANKS4B, CDC25A, C1QL2, DHX29, MTREX, FSCB, SULT1B1, HAUS3, SPATA31F1, OVCH2, PSKH1, ZSCAN12, XBP1, IFNE, RPL28,
OR9G9, RGS6, OR9H1, KAT2B, ZFP57, OGT, GAL3ST4, AVEN, POLR1E, TOPBP1, OR1J1, OR2I1, CNGA1, COPA, ITGAD, TP53RK, CMTR2, SLC39A3, FHIP1A, TMPRSS11F, CSRP1, RNFT2, SPRING1, GARRE1, CFAP52,
SERPINB2, TAF9, TMX2, OR10H3, IDI1, OLFM4, SLC11A2, LYG1, RNF17, CTAG1B, BUB1, KRTAP13-2, OR10G3, PSME2, DEFB105B, TAMM41, OR5D16, SPCS2, CLEC4M, MTAP, OR52N5, PROC, ZNF804A, OAS1, SULT1E1,
SMIM18, TSPYL4, OXNAD1, TRIM52, SLC39A12, MKRN2, TBC1D1, ANGPTL1, PREPL, OR10Z1, CCDC169, NPR2, PTDSS2, OR2W1, LAMB3, CYB5A, PNISR, MYEF2, E2F4, EPGN, HNMT, DRC9, PIGB, COASY, SPATA4,
LENG8, LYVE1, TM4SF19, NEDD9, LAMA2, GMNC, IL33, RMDN2, FGF5, KIF18A, METTL15, AQP4, EDN1, IL36RN, TDO2, OR56B1, AARS2, OR4L1, SMPDL3A, MCTS1, SAXO2, INPP4A, PRSS57, PCDHB15, LNX1,
ACBD5, RFPL4AL1, LIPM, NFYC, NHLH2, SHOC1, PLA2G1B, SPINK8, PIGS, DEFB113, PTPRQ, NLRP9, KCNAB1, COX7A2L, PPT1, TROAP, MAGEA10, GGCX, MANSC1, GFRAL, NMS, MFN1, PCDHB3, POT1, SLC26A3,
ARL8B, SPATA31H1, ADAM28, SLC28A2, POU2AF2, MRPL1, OR5C1, XIRP2, SH2D1B, PCDHA1, ARAP2, BCLAF3, SDF2, ZNF121, HOXB3, SMU1, CCDC107, AOAH, ZSCAN25, SF3A3, KIAA0825, SLF1, CCR5AS, PUM2, GOLT1A,
TMSB4Y, DNAH8, FABP2, DRC8, DDO, TAS2R4, RARB, ITGA10, PECAM1, RNF7, CABS1, CLEC1B, CDH15, RPS19BP1, GPR85, SLC15A5, FAM151B, EFTUD2, DNAJC10, CENPL, DARS2, MED9, IFI35, ZNF569, ABHD14A,
RPLP1, NLRP14, SGK1, PCDHGB5, MS4A5, ZKSCAN8, ATP8A2, OGN, OR4D5, PCDHA2, YIF1B, KDELR2, INSIG2, OTUD6B, FBXO34, ANTXRL, PPP1R1C, TNFSF4, RGS21, SCN2A, HSPA9, KCNK2, BCL2A1, TRAPPC13, SHLD3,
A1CF, CYP4F8, RPS9, AP3B2, ACTBL2, FYTTD1, RUBCN, CNOT10, RNASEL, ABHD14B, FBLN7, HEATR3, SCN3A, OR6K3, TLN2, KLHL7, GPM6A, PFKM, PNPLA8, MCOLN1, BEND6, CLCA4, METTL2B, RNASEH2B, CYP4F2,
LCE5A, PHOSPHO2, CFAP210, IL11RA, ARL11, LRIF1, USP9Y, RPN2, IBSP, TMCO6, ZPLD1, FAR2, RBMXL1, OR9Q2, OR8G3, ZMYND15, DYNLT5, DTD1, ZRANB2, DKK1, DYNLRB1, KLHDC8B, PFDN1, OR9Q1, POPDC3,
LIPH, LOC107987479, DDX18, BCL2L14, SQOR, IVD, KTI12, UQCRC1, VEGFD, JARID2, NLRP5, NUP160, ADAMTS9, CALN1, VAPB, ACTL6B, CCNG2, OR51B4, CALB1, PLET1, SLC29A1, OR5M8, CCDC73, SPATA17, AGL,
CCNB3, IL22, CKAP2, TMEM260, CTBS, LGALS3, AMELX, TNMD, FLG, SDHAF4, DSG1, RADX, RAD21L1, RUNX2, GPR18, OR1N1, RSBN1, ABCD4, RHBDF2, PIP4P2, RIPPLY2, POLR1F, MORC3, DSCAM, TNFRSF19,
CTAGE9, NEDD1, TECTA, PCMTD2, RMDN1, HCFC2, VPS53, GBP4, COX17, RPGRIP1L, ING3, SCAMP2, SLC24A1, DCBLD1, HMGCLL1, DMAC2, PFAS, HIPK4, ICA1L, FAIM, ERICH5, LRRC10, SIL1, TGM7, ADRA1B,
RAB38, TRPM8, HJURP, KLRK1, MBD3L5, TMEM35B, TTC29, AGBL3, ORMDL2, ACACA, TADA2A, ZNF25, DPP8, COA4, ABCB5, KCNH8, TRMU, GIMAP4, DCTN3, PIGT, SIAH3, KIF2A, SLC6A2, AP4S1, FNDC7,
HEY1, BTLA, HSD17B3, CYP4V2, MRO, GSC, GMPS, FMR1NB, OR52E2, FBXW2, POLE2, OR4P4, CIPC, THEMIS, OR10A4, MEDAG, SLC17A6, SKIDA1, ALKAL1, FUNDC2, TRAT1, RBMS2, RAB39B, ADAR, DAW1,
SH3BGRL, LIX1, DDX56, MRPL35, RDH14, SYTL5, HSPE1, PIK3C2G, IL6ST, MYH13, MGP, SEC16B, CDKAL1, FYB1, CPLANE2, SYNGR1, PEDS1, OR52E4, KPNA1, TMED2, SST, RILPL2, GNRH1, CXCL10, CCDC69,
HIF1AN, ZSWIM8, CUL2, CLRN1, OR5AS1, GP2, BHMT, CERS6, MRPS10, MYH15, PLK4, RLIG1, KCNE1, NAT8, RAD17, MIURF, GLIPR1L1, CD36, NIPSNAP3A, HMOX2, MYRFL, MED27, EPHA3, DPP6, HORMAD2,
ADCY10, ISCA1, STAP1, SERPINB10, SPATS2L, LUM, APBB1IP, TMX1, GLRA3, OSR2, AGTPBP1, NAA35, LRRIQ4, SLC25A42, STK36, TIMM17A, TFPI2, MDC1, OLFM3, TBCCD1, DNAJB11, CATSPERE, BUB1B-PAK6, PDZD11, NPVF,
TMEM236, ALDH3A1, PGAM4, ATP6V1H, RGS20, EPSTI1, RAB6A, KXD1, FKBP8, CMC4, UNC13C, RAD51AP2, TFEC, OTUB2, MED11, OR2W3, IQCB1, ATF4, AKR1B1, ZNF503, RPGRIP1, APCS, CASP1, PLAC8, SIGLECL1,
COPB1, FGF7, GALNT1, ARHGAP36, NDFIP2, DTYMK, MED6, ALG2, SEC61B, ZFHX2, CSNK2A2IP, FBXO17, IL17F, RWDD3, RETNLB, JMJD1C, TPBG, NOX4, DACH2, ARMCX1, TLR8, MED19, SPINK13, RTRAF, CD28,
ZFP30, MYT1L, CACNA1A, OR5AP2, RPLP2, UBE2A, SRP19, ALG8, FGFR1, KBTBD6, FRMPD4, RBM8A, XCL1, RBIS, LAMTOR5, CABLES1, AXDND1, DTD2, OOSP1, SMYD4, TCHHL1, IPMK, RHAG, PNO1, SPART,
CD300LG, GRPEL1, RAVER1, OR4A47, EFCAB5, CNEP1R1, POLR1B, HAVCR2, CA4, AP4E1, PHYHIPL, CCDC91, TTI2, CD69, REG1A, TEK, ATIC, TLR4, AICDA, RPP14, HTD2, HOXD8, DCAF11, PRPF8, LRRC19,
PCDHGA12, F8A1, TPRG1, NUPR1, OR2J2, LSM6, ACSM3, CXCR5, TEDDM1, TIGD2, CTSO, RAD51B, CFAP206, MTMR14, OGFRL1, PM20D1, BHLHE41, SMIM14, UBE2K, SLC14A2, SLC9A4, DDX54, RITA1, OR2T6, ANKAR,
IPO7, EVI2A, EFCAB14, NEU4, FPR1, CCDC148, OR52R1, A1BG, SOCS6, POLR3B, HSPA12B, DBT, SCIN, CATSPERB, CCN6, ZNF519, DHDDS, ST8SIA3, GDAP1, ADCY8, WIPF2, CNGB3, MAGIX, PLPPR2, OR6K6,
LRRC27, ERLEC1, TENT5D, MSTN, DNPEP, SLC25A46, EMC2, LCOR, GTF2A2, KTN1, SNRNP27, RFC2, JHY, ANGEL2, EPCIP, BMP5, THYN1, ACAD8, GOSR2, FOXJ3, UGT2A1, SELE, NEU3, RBM11, CUL9,
RIOK2, SPATA13, TM4SF4, USP2, ERBIN, PLSCR1, OR8B8, CPAMD8, TMEM63C, RTTN, IKZF2, HTR2C, SERINC2, IRF2BP1, YLPM1, CDC5L, SNRPB2, FCRL1, OR5B2, CHIC1, CACNA1E, FHIT, ZDHHC18, RPF2, TLR3,
KISS1, CCDC181, CDH12, TMEM87B, DMD, ZNF536, DEPDC5, CCDC59, METTL25, UTP3, SGPP2, NUP43, DSG4, FTMT, ALPK3, RAD18, LYG2, RUBCNL, SAMM50, HEXA, ATP2B4, P2RY10, KDM2B, DAPK3, OR2A5,
CISD1, LRRC49, RPAP2, OR1A2, SERPINB8, PAIP2B, SLC12A1, ASB4, ABCB1, SCYL3, ASB17, HSBP1L1, GRXCR2, MEPCE, ZCWPW1, DBR1, CD53, FOXQ1, KLF17, VKORC1, OR6A2, AKAP3, SLIT3, PSMC6, PHF10,
TAAR5, ZNF541, DNTT, KSR2, ZNF750, ABAT, C3AR1, EXO1, UTP23, ODAD3, GTF2E2, CSN1S1, IL34, TDRD12, TVP23A, COMMD4, MINDY4B, TPD52L2, SLC34A1, GPN1, YIPF1, XIAP, ALDH3B2, OR2A25, PCK1,
OR4F6, ARHGEF26, ADGRF4, LIG4, ABHD13, ZFYVE27, NDUFS7, OVGP1, GBP2, ZNF582, LRRC9, MYB, CCDC188, NCKAP5, PROSER3, HSPB6, KCNE4, CHRNB3, SLC26A1, CRISPLD1, P2RY12, ZSCAN5B, ZNF282, FAM170A, PRMT2,
FOXK1, PRIMPOL, NEUROD2, IL2, ANGPTL3, PXDN, ODAM, CXADR, HMMR, PAPOLB, SLC9B1, ENTPD8, GRIPAP1, RAB36, DR1, ERMN, IDH3A, OR4C6, EHF, RPL38, SAMD15, BACE2, OR8K5, MMP7, DEFB118,
CCL27, COLEC11, LZTR1, TOMM70, STK40, MRPS6, PRODH2, CCZ1B, YY1AP1, SYT12, RNASE12, PLA1A, CAV3, IL21, PCDHB12, OR51Q1, PCDHA3, UBXN4, TCEANC, HP1BP3, TCERG1, DKC1, SNRNP35, ZNF879, SLCO1B1,
CT45A10, RORA, KRTAP4-1, GPRC5D, SMIM40, TMPRSS15, ARHGEF12, PIK3R4, HEMK2, IPPK, VTN, IQGAP3, KRTAP5-2, SERPINB13, C4BPA, TTR, PALM2AKAP2, TNFAIP1, ACP3, SPMIP1, BPIFA1, STK26, ISOC2, FANCC, EIF3J,
ST7L, PPIL1, DCAF17, METTL8, CHORDC1, MYH8, MMP12, DEFB4B, SMOX, WRN, TRPC6, MACC1, MLIP, OR2T1, STEAP3, CLIC6, POU6F2, ATP6AP2, KLK6, FDFT1, CYCS, FGF13, HSCB, YTHDC2, TLE3,
MEF2C, HEBP1, FAM234B, COPS5, ALDH7A1, RRAD, BRIX1, RNF19A, LNP1, SERPINB7, INTS10, KDM6B, PCDHB9, PTER, OR6X1, AP3M2, RBM25, CDCA7L, SENP7, PRR18, PGLYRP1, MRE11, JCHAIN, CFAP126, HAPLN1,
PTPRC, CLEC12A, SNX21, CP, PLEKHS1, NUF2, ZNF2, NUP155, COPS3, SAT2, OASL, CHD9, GAST, SERPINB11, VWC2L, SNX4, ITIH4, SFPQ, RRS1, WSCD2, OR4A15, PLIN4, STARD5, CENPA, TMC3,
GNG5B, PCDHA13, IPCEF1, FER1L5, ANKRD22, GTF2F2, VWA5A, REP15, TMT1A, M6PR, OR51I1, DLG1, XRCC2, TCP11X1, ARFGEF3, TMEM70, SIPA1L2, PIK3CG, MROH2B, DNHD1, GPR22, CLEC12B, MYBPC1, CNOT11, KIF4B,
LEKR1, CDK4, LRRTM4, TNFSF15, AREG, SULT1C3, WDR70, KRTAP24-1, KDM5D, ZNF892, NRK, QRFPR, SMIM44, HSD17B13, CSPP1, RGS7BP, TMEM14A, GSTM3, GTF2H4, MCUR1, DEFB124, SEPSECS, OR5A2, MTCL3, MATCAP1,
SNAI2, CIRBP, ACOD1, SKA1, FTO, MRPS22, PNKD, KRT33A, ZW10, CXCR1, RNF128, SEPTIN11, PRKAB1, DCLK2, INTU, OR4K2, SLC28A1, YPEL1, MIOX, CLHC1, CHRNA5, BAAT, CTNNB1, TFEB, NPS,
RIOX2, IRGM, CYLC2, UGT1A6, LRRTM3, MFSD12, OR6F1, AWAT2, CTXN2, ERP27, AADAC, PRDX5, NXT2, BORCS8, GSTZ1, KIAA0408, RPAP1, MYOT, VWF, NDST4, MARCKS, NEUROG2, DPY30, PLPP3, MMP1,
OR6C2, AVPR1A, IFT81, CFAP70, KCTD14, PNMA8A, SASS6, RASL11A, CDADC1, KATNAL1, SNRNP48, MANBAL, NKX2-5, CLK4, KLHL15, SUPT16H, PCYT1B, ARHGAP6, PTH2R, TIMM9, PSEN2, BEST3, DRGX, PRSS58, PCDHGB1,
GFAP, SNRPD2, DYNC2I1, SLC25A5, DSPP, IL1RAP, SLC35F6, TMCO2, BTBD16, SETD6, PMP22, NRSN1, OR5A1, PGCKA1, SRFBP1, PCDHGA3, CBY2, ITIH2, RERE, GC, PLD3, PIH1D1, BOLA3, OR51F2, C1QTNF7,
CYB561A3, ANKLE1, RASEF, WDR37, HERC6, TLR6, GAPDH, IRAG2, CXCL6, RPL35, SEL1L2, PSME1, PCDHA11, DTWD1, FAM227B, CRYZ, FAM156A, HOXD11, CYP2A7, OR2T35, EHBP1, SYSRN, IMPA1, DPEP2, WDR36,
GLIPR1, ADD2, CLNS1A, COL16A1, TMPRSS7, CABIN1, ATP13A3, AMIGO1, AQR, COPB2, CLDN14, ATP6V1B2, PIGM, CD86, MTERF2, PCDHAC2, TPM3, PMEPA1, ZNF334, ITIH1, AP1G1, MATR3, IL5RA, LHX9, EIF3K,
MAP4K1, DRD4, NEK4, CCNDBP1, OR4K1, FUT8, ARL13A, METAP1, FBXO47, BANK1, LARP4B, NTN1, BTF3L4, AQP9, FBXO46, ADAM29, LEAP2, DGAT2L6, IGSF6, RLBP1, FIGNL1, AURKB, PKMYT1, NUCKS1, NICN1,
PRORP, OR13C3, KRT25, CLDN12, HABP4, ZBTB11, COQ7, PLA2G4A, SGCG, CIB1, FOXC2, PCP2, TMEM126A, PLEKHA5, SYNPO2, COL25A1, SMIM12, STX17, ELOVL7, MRPL41, NONO, ZNF507, FEZF2, TINAG, RCBTB2,
CACNA1D, PPP2CB, WFDC11, UNG, ZNF358, CCDC17, STK25, MMP25, SLK, BRD3, BCAP29, COQ3, RPL36, DERL1, CFAP157, COA6, EIF5A2, FPGT, ATP6V1C1, TAS2R41, ADGRL1, KCNMB3, OOEP, SMIM31, MYO5B,
BRMS1L, RASL12, OR13J1, CCDC179, SGO2, SPATA7, UBXN2A, SPAG6, OR4C3, ZBTB37, RASGRP3, GINS3, MARK3, PDHX, DNAJA1, TMEM52B, ELOF1, ABCA7, CCR1, CCR9, GIPC3, UBR7, GON7, PEBP4, EFCAB7,
DRP2, SPDYE21, POLR3D, NPHP1, ASZ1, IL20RB, SEMA3C, ARL9, PIRT, MRPL40, FHL5, OR52B6, SEMA3A, COMMD5, SELENBP1, DCLRE1A, NHLRC2, VXN, TRPC7, GDAP1L1, GRAMD1C, CCDC198, SLFN11, FOXD1, CPA4,
RAB27B, NEO1, GPR141, SPMIP2, SLC35A2, ASB14, RNF25, PRR11, PSMB7, LMOD3, ZNF778, SCRN1, CCT4, CASK, ATP6V0D2, GNG12, DENND4A, BAZ2B, MARCHF7, RNASE6, KNL1, SPATA31D4, CHRNA6, DAD1, CSTF2T,
CTSK, PDIA6, GNB5, IKBKG, FAM3A, ATXN2, CAPSL, ZNF605, KCTD18, ZKSCAN5, PCBD2, MFAP1, KANSL1, OR52J3, NECAP1, PAN3, CYP2F1, RPL35A, MSX2, MGMT, KIAA1958, OSBPL7, IGFN1, MPO, MC3R,
PGM1, KLHL20, GPRC6A, ZNF383, EBI3, TIMM22, CHRM2, SLC25A20, HINFP, LIPK, FAF2, PDE6H, LYPLA1, CDH20, CETN2, NSDHL, VPS41, RACGAP1, PROZ, SRSF11, LRRC40, DOT1L, AGTR1, MSR1, ACAD10,
SCML2, NAF1, HOXC6, LGALS8, SND1, LONP2, SRI, CTNNBIP1, PUM3, PCDHB11, SLU7, IAH1, HRK, SOAT1, HEY2, FAM222B, MBD3L1, MYH7B, GINM1, USP45, ENY2, CADM1, PXYLP1, SPRY1, LOC112694756,
RABIF, LY6L, SUCLG1, JPT2, DHRS3, OR51E2, OR51C1, ARHGAP28, PRKCI, IFNB1, CATSPERG, TMEM39A, HOPX, IL10, COX10, OR2L13, ABI3BP, LRRIQ1, APEX2, UBD, ZNF597, DPY19L4, PCDHGB7, PCDHB1, MOB4,
MIB1, ENDOV, CHAF1A, ACBD3, CCNC, OR52B2, XRCC5, CXXC4, DST, KANTR, MAP6, CDC25C, MICU1, AQP6, F13B, TMEM116, LRRC39, SAMD3, PTBP2, TRAPPC3L, ENDOG, GPR12, PTCH2, NR1H4, ZNF77,
ACOT4, OR8K1, CATSPERT, SLC2A7, HPS3, QRSL1, TTC21B, PCDH17, ATP13A4, GRIA2, UGT2A3, DEFB135, H2AC1, NUTM1, EIF2AK4, MYOG, LYPD3, ABCF3, TMPRSS11A, POM121L12, VEPH1, ASPN, CCDC66, MCTP1, DEPDC1B,
PCBP4, URM1, STPG4, CALML5, AURKAIP1, APOLD1, THUMPD3, DCLK1, COMMD3, TEN1, RADIL, CETN3, NANOS2, GNPTAB, DRAM1, METTL24, YARS2, BCL2L2, F9, CNTNAP2, APOBEC3H, EEF1AKMT4-ECE2, LMNB1, UCHL3, TNRC6A,
AKT1S1, FKBP14, ACSM4, SLX9, PSMD11, TMEM52, UBE2C, PSMC3, TREM2, ADGRG4, AOC1, AASDHPPT, FAM171A1, IFIT2, FBXW10, GSTK1, LPO, OR11L1, STX6, CNDP1, SGCZ, MINAR2, ACSM2B, OCEL1, MEIS1,
C4A, PRR14, DCX, SLC43A1, SUCLA2, COX5A, FBN1, IFT80, CELA3A, POC1B, ITGAL, ZNF143, TMPO, RNF212, CFAP107, COMMD1, RBM17, MS4A8, GCA, MNAT1, PCDHGA11, WDTC1, INTS3, MTTP, MYH10,
TAFA2, GCNT1, ZC4H2, ALKBH1, FAM174B, ZFP42, NDUFB7, FKBP5, PELI1, SLC25A14, OR6C74, ASCL4, CNOT6, SDCBP, IL1R1, ERI3, KRTAP27-1, G2E3, PPA2, ARHGAP9, IFNG, ZNF606, KIAA2013, CLDN16, UFSP2,
CFAP96, CDK2AP2, PSMD13, TMEM217, MS4A3, TSSK1B, RPL22L1, VPS39, MEI4, SLC6A9, TMEM212, TEX15, AIFM3, FAM236B, FAM50B, MAT1A, CAPZA2, CACNB2, AGBL2, PLEKHA8, SERPINA2, TRAPPC2, OFD1, TBCEL, COQ8B,
CKS1B, TMEM38B, PVR, CLPTM1L, LRRC66, DDX59, BICDL2, ZBTB22, TAPBP, ALOXE3, ARL2BP, CENPP, CHMP4C, BCL2L13, HS3ST1, TMBIM1, PRR15, ESR1, MRPS31, SSBP3, EFL1, CBR1, RPS6KA3, VRK1, CCDC172,
TBC1D21, APOOL, COMMD2, TNFRSF11B, SSR4, IDH3G, PLCG2, SENP2, GNG2, SHPRH, RPL27, DDX47, SECISBP2L, PRKCSH, POLR1G, CPNE2, MND1, COX7A2, CTSE, TM9SF4, SLITRK6, GBA1, LRRN3, PDE5A, PPARGC1A,
SLC38A5, LY96, FYN, PAPOLA, ZNF48, SEPTIN1, LMLN, FOCAD, DNAAF19, TAGAP, EDEM3, MROH8, MPPE1, ARHGEF7, TPP2, DIPK1C, TMEM71, JPH3, NCAPD2, DIXDC1, DCAF8, VPS25, ASCL3, KLHL32, OR2C1,
DSTYK, BYSL, MED20, WBP2NL, CXXC1, SAYSD1, NDUFA12, STRIT1, TENT2, SCRN2, ENKUR, SLC22A1, FNBP4, FRK, ZNF160, M1AP, CDC20B, PPP1R14B, SAXO5, RSL1D1, KLRD1, SUB1, H2BC15, WSCD1, GPATCH3,
PLEKHM3, ZBTB12, RECK, OTX2, NUDCD2, AKR1D1, RNF11, RAG2, MSRB2, NEK3, RBPMS2, DDX4, CUBN, SRSF1, PLCD4, NPY1R, POLR2D, PCDHGA10, EIF4ENIF1, TSPYL1, RNF8, SLC38A11, GNAT3, WNT8A, SFMBT1,
TMEM100, GLOD4, MRM3, CASP9, CPXCR1, TYRP1, FAM124A, FER1L6, RASSF4, NME5, SULT1C4, DHDH, PSMB4, MYCBP, RFC5, FLII, NFIA, MBOAT4, HOOK1, POFUT3, COLEC10, NKIRAS2, HAMP, PMP2, ANKRD40CL,
ING5, OR4E1, SLX4, CACNB3, BBS4, GET1, RANBP3L, LPGAT1, PIK3C3, MCM3, EME1, PJA1, E2F6, DTX2, ZNF83, AGA, TMPRSS11E, ARHGEF33, BCL7A, CABCOCO1, RAB33B, BANF2, CKMT1B, TRIM60, TRIM61,
CCL23, CETN1, R3HCC1L, EBPL, CSF3R, HAUS5, PLXDC2, SERF1A, HBA2, OR7G3, CLEC7A, METTL21C, EIF3E, IFT70B, GABARAPL1, NANS, NEUROD6, HSPB9, FMO3, GAPT, MSANTD4, ZNF174, POU1F1, EIF2D, ZNF217,
GAP43, MLH3, LMBRD2, ITGB1BP2, PDCD7, SPINK7, ZNF521, TTPAL, BEAN1, ADAD2, NUTF2, IL1A, KHDRBS2, PRLR, CHAMP1, DEFB121, RBM24, SLC7A4, CBLN4, CES5A, FIGN, CD101, TYR, EXOSC4, MT3,
ZNF665, KBTBD7, PPP1R3A, AKAP4, PEX7, CABYR, IGSF8, MTFR1, PARP4, CPAP, LARP4, SYT4, OR14J1, TMCO4, ZNF397, OR1I1, MTHFD1, EQTN, EIF4A2, COG3, DNAI2, ZNF711, ERO1B, LPAR6, SAE1,
TOR1AIP2, GJE1, EIF4E, PSAT1, PDPR, SLC51B, RAB3GAP1, CEP70, AP1S3, HOXC12, RIMOC1, C8A, PRPF40B, SNRPC, ATF7IP, PPAN-P2RY11, SUMF1, SPINK1, ACAA1, ARB2A, PPP6R2, RPF1, IFT20, SLC35B2, RPEL1,
AGXT, EMILIN1, BOD1L2, WIPI2, FBXL5, MATN2, ATP5MGL, IL5, UBE3A, AEBP2, ALDOC, ELL2, EDIL3, NKAP, PLSCR4, HEATR5A, BLZF1, GABRR3, WDR43, MSN, MAL2, GIMAP7, GLT6D1, WDR27, ZCWPW2,
MMD2, BLCAP, CIMIP1, SLX1A, BOLA2B, OR5B21, NEUROD4, AP5M1, NUFIP2, SLC25A18, ESRRB, TIMM21, WDR62, MINDY4, VPREB1, TOP3B, GEMIN6, QTRT2, ALKBH8, LMO2, CCNB1IP1, PARP2, LY9, MMD, DRC11L,
ALDH1L2, CPB2, SALL4, MEIKIN, ADAM12, GATAD1, ECI2, CASP3, USP25, TBC1D32, FAABTP, OR9A2, EHD3, CAMK4, SNAPC5, FABP5, RPL15, COPS8, COPZ1, RPRML, TMEM192, UBQLN2, AS3MT, DUSP21, DNA2,
TAX1BP1, GLMN, WRAP73, PANX3, GATB, SP5, PSMB6, TRIM2, CCDC184, CRISP2, ZDHHC13, TCAIM, CRISP1, AKT2, SLC35A5, ATG3, STEAP4, SGO1, PTK2, CPNE8, KBTBD4, NDUFS3, CARD6, MRPS5, WDR49,
CYB5R1, TMEM35A, COQ4, DENR, CLINT1, DNAH12, RGL4, ACCSL, CTSA, TM9SF3, SAMSN1, CMTM3, PLAC1, FYB2, EIF2AK1, PLAGL1, GPATCH2, PDK4, NLRP12, CUL1, PTRHD1, ADCYAP1, BMP10, SPMIP8, CLTRN,
LSM14A, ERRFI1, SLC39A10, RPL3, KRT24, OR6N2, USH2A, BORCS7, CPA2, KCTD5, PRNP, CRX, UTP15, ANKRA2, CIROZ, VPS72, MEPE, PREX2, FAM161A, NFAT5, CCT2, IQCF6, SLC27A2, PRDM8, CORIN

Set: Pax7
paired box 7. This gene is a member of the paired box (PAX) family of transcription factors. Members of this gene family typically contain a paired box domain, an octapeptide, and a paired-type homeodomain. These genes play critical roles during fetal development and cancer growth. The specific function of the paired box 7 gene is unknown but speculated to involve tumor suppression since fusion of this gene with a forkhead domain family member has been associated with alveolar rhabdomyosarcoma. Three transcript variants encoding different isoforms have been found for this gene. [provided by RefSeq, Sep 2008] (NCBI Entrez Gene Database, 5081)
Link: https://ncbi.nlm.nih.gov/gene/18509
